Organism: Gallus gallus
Source: Gene Ontology annotations
Aspect: molecular function
Evidence codes: IEA electronic annotation

Genes annotated directly (2):
- MRM1 (mitochondrial rRNA methyltransferase 1): enables, IEA
- MRM3 (mitochondrial rRNA methyltransferase 3): enables, IEA

GO term: rRNA (guanosine-2'-O-ribose)-methyltransferase activity
Catalysis of the reaction: S-adenosyl-L-methionine + rRNA = S-adenosyl-L-homocysteine + rRNA containing 2'-O-methylguanosine.
Identifier: GO:0070039
Synonyms: rRNA (guanosine-2'-O-)-methyltransferase activity
Parent terms: is a rRNA (guanine) methyltransferase activity; is a RNA 2'-O-methyltransferase activity
